# Ascorbate

Organism: Homo sapiens
Source: miEAA, SM2miR mature

microRNAs (32):
- hsa-miR-1225-5p
- hsa-miR-99b-5p
- hsa-miR-135a-5p
- hsa-miR-1972
- hsa-miR-629-5p
- hsa-miR-663a
- hsa-miR-339-3p
- hsa-miR-1973
- hsa-miR-134-5p
- hsa-miR-630
- hsa-miR-197-3p
- hsa-miR-345-5p
- hsa-miR-1246
- hsa-miR-490-5p
- hsa-miR-564
- hsa-miR-1181
- hsa-miR-490-3p
- hsa-miR-887-5p
- hsa-miR-718
- hsa-miR-375-3p
- hsa-miR-516a-3p
- hsa-miR-583
- hsa-miR-2117
- hsa-miR-708-5p
- hsa-miR-662
- hsa-miR-1915-3p
- hsa-miR-422a
- hsa-miR-596
- hsa-miR-1228-3p
- hsa-miR-1268a
- hsa-miR-614
- hsa-miR-617
